eeg with generalized epileptiform discharges
Homo sapiens, Harmonizome dataset HPO Gene-Disease Associations

EEG discharges recorded on the entire scalp typically seen in persons with epilepsy. (Human Phenotype Ontology, HP_0011198)

Link: http://compbio.charite.de/hpoweb/showterm?id=HP:0011198
Set type: phenotype
Association: gene-phenotype associations by mapping disease genes to disease phenotypes
Measurement: association by data aggregation

Genes (31):
- ALG3 (ALG3 alpha-1,3- mannosyltransferase)
- UPB1 (beta-ureidopropionase 1)
- NEXMIF (neurite extension and migration factor)
- ERMARD (ER membrane associated RNA degradation)
- GLYCTK (glycerate kinase)
- ASNS (asparagine synthetase (glutamine-hydrolyzing))
- DOCK7 (dedicator of cytokinesis 7)
- KCNMA1 (potassium calcium-activated channel subfamily M alpha 1)
- ABCC8 (ATP binding cassette subfamily C member 8)
- PIGA (phosphatidylinositol glycan anchor biosynthesis class A)
- SPTAN1 (spectrin alpha, non-erythrocytic 1)
- KCNJ11 (potassium inwardly rectifying channel subfamily J member 11)
- DOLK (dolichol kinase)
- PHGDH (phosphoglycerate dehydrogenase)
- MED17 (mediator complex subunit 17)
- PLCB1 (phospholipase C beta 1)
- ST3GAL3 (ST3 beta-galactoside alpha-2,3-sialyltransferase 3)
- SETBP1 (SET binding protein 1)
- ARX (aristaless related homeobox)
- INS (insulin)
- GNAO1 (G protein subunit alpha o1)
- GCK (glucokinase)
- ROGDI (rogdi atypical leucine zipper)
- ARFGEF2 (ARF guanine nucleotide exchange factor 2)
- IER3IP1 (immediate early response 3 interacting protein 1)
- SLC35A2 (solute carrier family 35 member A2)
- HCFC1 (host cell factor C1)
- NF1 (neurofibromin 1)
- CDKL5 (cyclin dependent kinase like 5)
- STXBP1 (syntaxin binding protein 1)
- TUBB2A (tubulin beta 2A class IIa)
